# regulation of acetylcholine secretion, neurotransmission

Organism: Rattus norvegicus
Source: Gene Ontology annotations
Aspect: biological process
Evidence codes: ISO sequence orthology

Any process that modulates the frequency, rate or extent of the regulated release of acetylcholine.

Genes annotated directly (2):
- Chrna3 (cholinergic receptor nicotinic alpha 3 subunit): acts upstream of or within, ISO
- Cacna1a (calcium voltage-gated channel subunit alpha1 A): acts upstream of or within, ISO

Further genes annotated to more specific terms (5):
- Adora2a (adenosine A2a receptor)
- Htr2c (5-hydroxytryptamine receptor 2C)
- Htr6 (5-hydroxytryptamine receptor 6)
- Slc18a3 (solute carrier family 18 member A3)
- Tacr2 (tachykinin receptor 2)

Identifier: GO:0014056
Parent terms: is a regulation of synaptic transmission, cholinergic; is a regulation of neurotransmitter secretion; is a regulation of amine transport
Regulates: regulates acetylcholine secretion, neurotransmission
Child terms with annotated genes: positive regulation of acetylcholine secretion, neurotransmission (4); negative regulation of acetylcholine secretion, neurotransmission (1)
